Organism: Gallus gallus
Source: Gene Ontology annotations
Aspect: biological process
Evidence codes: IBA biological aspect of ancestor; IEA electronic annotation; ISS sequence or structural similarity

Genes annotated directly (4):
- RANGAP1 (Ran GTPase activating protein 1): involved in, IBA
- RANBP1 (RAN binding protein 1): involved in, IBA
- LSG1: involved in, IEA; ISS
- LOC776067 (E3 SUMO-protein ligase RanBP2-like): involved in, IBA; IEA

Genes annotated directly: involved in, IEA (12):
- EIF4ENIF1
- PCASP1 (paracaspase 1)
- A0A8V0X304
- TNPO3 (transportin 3)
- IPO13 (importin 13)
- NEMF
- A0A8V0X293
- NUP42 (nucleoporin 42)
- ATXN1 (ataxin 1)
- CDKN1B (cyclin dependent kinase inhibitor 1B)
- A0A8V0Y5H4
- TPR

Further genes annotated to more specific terms (70):
LOC121112994, NUP62CL, NCBP1, THOC7, XPOT, NUP98, NUP93, WBSCR22, RAE1, PCID2, STRADA, DDX25, THOC5, NUP160, LOC101748577, ALYREF, CALR, SARNP, IWS1, XPO5, NCBP3, RANBP3, NUP85, GLE1, DDX19,
NUP188, POM121C, XPO7, XPO1, A0A8V1A9M9, NUTF2, YTHDC1, XPO4, SFN, NUP155, NUP107, ENY2, PKD1, CHP1, FMR1, MCM3AP, RBM15B, XPO6, RAN, NUP88, SDAD1, NUP133, NLRP1L, EIF6, NPM1,
FYTTD1L, NXF1, SRSF3, PHAX, NUP214, FYTTD1, NXT2, NUP153, LOC422214, STRADB, SURF6, RANBP3L, RBM33, NMD3, THOC2, ZC3H11A, SHFM1, THOC3, LTV1, SSB

GO term: nuclear export
The directed movement of substances out of the nucleus.
Identifier: GO:0051168
Synonyms: export from nucleus; nucleus export; substance nuclear export
Parent terms: is a nucleocytoplasmic transport
Child terms with annotated genes: ribosomal subunit export from nucleus (11); RNA export from nucleus (51); protein export from nucleus (19)
